# host-mediated modulation of intestinal microbiota composition

Organism: Sus scrofa
Source: Gene Ontology annotations
Aspect: biological process
Evidence codes: IBA biological aspect of ancestor; IEA electronic annotation

The biological process involved in maintaining the steady-state number of cells within a population of free-living cells such as the bacteria in the gut.

Genes annotated directly (4):
- CX3CR1 (C-X3-C motif chemokine receptor 1): involved in, IEA
- LRRC19 (leucine rich repeat containing 19): involved in, IEA
- NLRP6 (NLR family pyrin domain containing 6): involved in, IEA
- ST6GALNAC1 (ST6 N-acetylgalactosaminide alpha-2,6-sialyltransferase 1): involved in, IBA; IEA

Identifier: GO:0048874
Synonyms: host-mediated regulation of intestinal microbiota composition
Parent terms: is a homeostasis of number of cells; is a host-mediated perturbation of symbiont process
